Organism: Danio rerio
Source: Gene Ontology annotations
Aspect: cellular component
Evidence codes: ISS sequence or structural similarity

Genes annotated directly (1):
- pycard (PYD and CARD domain containing): part of, ISS

GO term: NLRP6 inflammasome complex
An inflammasome complex that consists of NLRP6, PYCARD/ASC and caspase-1 or caspase-4/caspase-11.
Identifier: GO:0140738
Parent terms: is a canonical inflammasome complex
